# hsa-miR-3648

Organism: Homo sapiens
Source: Harmonizome dataset TargetScan Predicted Nonconserved microRNA Targets
Set type: microRNA
Association: target gene-microRNA associations predicted using nonconserved miRNA seed sequences
Measurement: association by computational motif search

Genes (43):
SEZ6L, DNAJC5, TMEM44, CRYAA, DIAPH1, LINC02693, LPL, CCNF, METTL16, SHOX2, MMP17, SSH1, ZNF787, DOT1L, GMEB2, DRC3, IKBKG, TRABD, RPRM, RAB40C, INPP5A, BRSK2, SLC34A3, SPECC1L, ZBTB42,
SECTM1, ABR, C10orf55, DPF3, RNF40, KIAA0513, CYTH1, STC2, IL6R, CELF5, CHM, GET4, SEPTIN1, RFC2, PARD3, KLHL25, CRABP2, CLEC16A

Link: http://www.targetscan.org/cgi-bin/targetscan/vert_70/targetscan.cgi?mirg=hsa-miR-3648
